cytosolic small ribosomal subunit (GO:0022627)
Danio rerio, FishEnrichr library GO Cellular Component 2018

Set type: genes annotated to a Gene Ontology cellular component

Genes (36):
eif2a, eif2d, mcts1, mrps18a, mrps18c, mrps5, rack1, rps10, rps11, rps12, rps13, rps14, rps15, rps15a, rps16, rps19, rps2, rps21, rps23, rps26, rps26l, rps27, rps27a, rps27l, rps28,
rps29, rps3, rps4x, rps5, rps7, rps8a, rps8b, rps9, rpsa, si:dkey-159f12, uba52
